Gene list: Appendicitis
Species: Homo sapiens
Database: Enrichr library PheWeb 2019
Set type: genes mapped to variants associated with a trait
Resource: http://pheweb.sph.umich.edu/

Genes (27):
- PIK3C3 (phosphatidylinositol 3-kinase catalytic subunit type 3)
- ACO1 (aconitase 1)
- RGS6 (regulator of G protein signaling 6)
- DUSP26 (dual specificity phosphatase 26)
- AKAP11 (A-kinase anchoring protein 11)
- ARPP21 (cAMP regulated phosphoprotein 21)
- LRMDA (leucine rich melanocyte differentiation associated)
- CNTNAP4 (contactin associated protein family member 4)
- ZEB1 (zinc finger E-box binding homeobox 1)
- RMP64 (ribonuclease MRP subunit p64)
- JRKL (JRK like)
- ECHDC3 (enoyl-CoA hydratase domain containing 3)
- LSP1 (lymphocyte specific protein 1)
- RP11-58C22.1
- AGPAT5 (1-acylglycerol-3-phosphate O-acyltransferase 5)
- SQOR (sulfide quinone oxidoreductase)
- FAM107B (family with sequence similarity 107 member B)
- SLCO6A1 (solute carrier organic anion transporter family member 6A1)
- SNX13 (sorting nexin 13)
- BASP1 (brain abundant membrane attached signal protein 1)
- GIN1 (gypsy retrotransposon integrase 1)
- BOC (BOC cell adhesion associated, oncogene regulated)
- IQSEC2 (IQ motif and Sec7 domain ArfGEF 2)
- MYOT (myotilin)
- GPC1 (glypican 1)
- ADA2 (adenosine deaminase 2)
- CDH18 (cadherin 18)
